microRNA set: Tmem33
Species: Mus musculus
Database: miEAA, NPInter mature

microRNAs (14):
mmu-miR-290a-3p, mmu-miR-292a-3p, mmu-miR-294-3p, mmu-miR-350-3p, mmu-miR-374b-3p, mmu-miR-377-3p, mmu-miR-412-3p, mmu-miR-421-3p, mmu-miR-465b-3p, mmu-miR-467a-3p, mmu-miR-493-3p, mmu-miR-509-3p, mmu-miR-883a-3p, mmu-miR-883b-3p
